# positive regulation of bile acid secretion

Organism: Rattus norvegicus
Source: Gene Ontology annotations
Aspect: biological process
Evidence codes: ISO sequence orthology; ISS sequence or structural similarity

Any process that activates or increases the frequency, rate or extent of the controlled release of bile acid from a cell or a tissue.

Genes annotated directly (1):
- Abcb11 (ATP binding cassette subfamily B member 11): involved in, ISS; ISO

Identifier: GO:0120189
Parent terms: is a positive regulation of organic acid transport; is a positive regulation of secretion; is a regulation of bile acid secretion
Regulates: positively regulates bile acid secretion
